Organism: Mus musculus (genes given as human orthologs)
Source: Harmonizome dataset MPO Gene-Phenotype Associations
Set type: phenotype
Association: gene-phenotype associations from phenotyping studies of knockout mice
Measurement: association by various assays depending on phenotype

Genes (18):
PCDH15, MYO7A, SEC24B, LRP6, PTK7, BBS1, MYO6, FAT4, CDH23, ADGRV1, CLRN1, BBS4, CELSR1, MKS1, VANGL2, USH1C, NR2F1, MKKS

Set: abnormal orientation of outer hair cell stereociliary bundles
misorientation or rotation of outer hair cell (OHC) stereociliary bundles, resulting in defective planar cell polarity of the inner ear sensory epithelium (Mammalian Phenotype Ontology, MP_0004491)
Link: http://www.informatics.jax.org/searches/Phat.cgi?id=MP:0004491
